glomerular parietal epithelial cell differentiation
Homo sapiens, Gene Ontology annotations

The process in which a relatively unspecialized cell acquires specialized features of a glomerular parietal epithelial cell. Glomerular parietal epithelial cells are specialized epithelial cells that form tight junctions as a barrier to protein transport.

Identifier: GO:0072139
Parent terms: is a glomerular epithelial cell differentiation
Child terms with annotated genes: glomerular parietal epithelial cell development (1)
Aspect: biological process
Evidence codes: IMP mutant phenotype

Genes annotated directly (2):
- PROM1 (prominin 1): involved in, IMP PMID:19092120
- CD24 (CD24 molecule): involved in, IMP PMID:19092120

Further genes annotated to more specific terms (1):
FOXJ1
